Organism: Rattus norvegicus
Source: Gene Ontology annotations
Aspect: biological process
Evidence codes: IDA direct assay; IEA electronic annotation; ISO sequence orthology

Genes annotated directly (4):
- Csf1 (colony stimulating factor 1): involved in, ISO
- Il12a (interleukin 12A): involved in, ISO
- Il12b (interleukin 12B): involved in, IEA; ISO
- St6gal1 (ST6 beta-galactoside alpha-2,6-sialyltransferase 1): involved in, IDA PMID:21930713

Further genes annotated to more specific terms (152):
Il5, Il18, Pdcd1lg2, Tacr1, Dhps, Stat5a, RT1-DMb, Nfatc2, Rasal3, Irgm, Ada, Cd55, Il6, RT1-Ha, Wnt3a, Prkcq, Cd81, Tnfrsf13c, Anxa1, Csf1r, Cd276, Ppp3ca, Igf1, RT1-A2, Il1a,
Blm, Traf6, Il15, Cd274, Cd6, Mir30b, Cd74, Cd46, Havcr2, Slc4a1, Prlr, Cdkn1a, Tnfsf13b, Zp4, Il13ra1, Slc7a1, Cd80, Ticam1, RT1-CE16, Bcl2, Cd28, Xcl1, Nckap1l, Cd86, Myd88,
Bmi1, Gpr183, Chrnb2, Coro1a, Cd59b, Il23a, Syk, Tnfrsf4, Stat5b, Tyk2, Nr5a2, Mir21, Mef2c, Il12rb1, Dnaja3, Foxp3, Il2ra, Ripk2, Gpam, Fcgr3a, Pnp, Tcf3, Selenok, Flt3lg, Slc39a10,
Tac1, Nck1, Card11, Bcl6, Nck2, Spta1, Il2, Cd320, Pycard, Fadd, Ager, Il13, Il7, Cd4, Il23r, Zfp335, Btnl2, Cd40lg, Ifng, Hes1, Irs2, Vtcn1, Cd24, Zp3, Peli1,
Atad5, Sash3, Tirap, Efnb1, Tfrc, Il6st, Ptprc, Hmgb1, Tlr4, Il21, Ccdc88b, Cd209d, Icoslg, Vav3, Lep, Ccl5, Lgals5, Tnfsf9, Tnfsf13, Mif, Btk, Cd38, Adk, Igf2, Tgfbr2,
Cd1d1, Ptpn22, Ccl19, Mpl, Tnfsf4, Cd3e, Itgal, Vcam1, Il4, Aif1, Spn, Zap70, Shh, Carmil2, Clcf1, Cd40, Fgf10, Tlr9, Jak3, Ccr2, Ephb2, Epo, Jak2, Il12rb2, Igfbp2,
Il1b, Slamf1

GO term: positive regulation of mononuclear cell proliferation
Any process that activates or increases the frequency, rate or extent of mononuclear cell proliferation.
Identifier: GO:0032946
Synonyms: up regulation of mononuclear cell proliferation; up-regulation of mononuclear cell proliferation; upregulation of mononuclear cell proliferation
Parent terms: is a regulation of mononuclear cell proliferation; is a positive regulation of leukocyte proliferation
Regulates: positively regulates mononuclear cell proliferation
Child terms with annotated genes: positive regulation of lymphocyte proliferation (154)
